Transcription factor: ZNF286B (zinc finger protein 286B (pseudogene))
Species: Homo sapiens
Database: ChEA3, ARCHS4 co-expression library
Content: the 300 genes whose expression follows the factor's most closely across public RNA-seq samples

Co-expressed genes (300):
ZNF286A, SOX11, SOX4, MAP1B, DPYSL2, ARRDC3, TUBA1A, STMN1, SRSF6, MLLT11, TCF23, NFIB, RNFT2, NFIA, SZRD1, NUCB1, GANAB, ZNF492, ZDHHC15, PCDHB1, ZBTB8B, UPF1, LRRC49, MINK1, SDF4,
ACVR2A, APH1A, PTBP2, ISY1-RAB43, CXADR, U2AF2, NOP9, ETNK1, ZNF891, ADNP, ATXN7L3, GPR137C, ZNF793, MARCHF6, NREP, DAAM1, MORF4L1, ZNF713, RUNX1T1, BLTP2, MOGS, WDR1, ELOVL6, FAM221A, ZNF738,
ADD2, EFR3B, TCF4, SYT14, PAK5, INPPL1, RAB35, BCL11A, SKIDA1, SEC61A1, FAM117B, ZNF8, RAB1B, WNK3, P4HB, PRRC2A, PRKCSH, PPP6R1, TAOK2, NFE2L1, MMS22L, FAM120A, FLII, ST8SIA1, ZNF570,
EIF4G1, NHSL1, RO60, SANBR, FOXG1, ZFP14, PGBD4, BAG6, MOGAT3, NPFFR1, SBNO1, HNRNPUL1, KDM5C, ZNF121, TTC3, DRAXIN, NELFB, NXNL2, MYH9, HCAR1, GNB2, ZNF284, AKT1, KIR3DX1, LRRC59,
TLN1, SMG5, TMSB15A, ZNF835, ZC2HC1A, HNRNPL, MGAT4B, RAB5C, ARF3, FAM76A, PRPF19, PPP1R9B, FAM227A, ZNF774, PNPLA6, ZBTB8A, SUZ12P1, CA5A, EIF4H, LASP1, LSM12, FAM110B, INTS1, KCNV1, NACC1,
HDLBP, CHMP4B, PBX2, SRGAP2B, CAPNS1, ANAPC2, MPPED2, SPATA6L, HNRNPUL2-BSCL2, ATP1A1, ANXA11, NUDT3, PKD1L2, RPAIN, TMEM259, MARCKS, MAPK1IP1L, GALR1, HDGF, FGF13, TRAF7, PTPA, SH3BP5L, PCDHA4, FBXO48,
RER1, CYP27C1, TMEM169, ANKRD10, CCDC122, OLA1P3, LAMP1, TRAPPC2, ZNF969P, ZBTB25, CLUH, DNM2, SRSF3, ZNF431, RAD52, KIAA0408, CHPF2, LINC02210, NUGGC, ZNF674, EIF4E, TRIM73, CENPB, GRINA, PDS5B,
CLPTM1, GLB1L3, HTN1, EHBP1L1, TLCD2, ARID2, UNC5D, ZNF626, SNRNP70, ANXA6, SUPT6H, DCX, GTF2IP7, OR7D2, ZNF426, FOXL2NB, ZNF70, EEF2, PDE11A, PDZD7, EFCAB6, ZBTB7B, PCNX3, TRIM72, CCNB3P1,
MORN3, SBF1, ACIN1, TBC1D24, NPAP1, ZNF382, YKT6, LRRC74B, MRPL42, ZNF814, ZNF562, KCTD19, CATSPERG, UBTF, ZDHHC5, CFAP69, CCDC90B, ARHGDIA, ZNF292, CNR2, MIR1915HG, DNAJC5, PPP5D1P, HUNK, PCDHA9,
LHFPL5, SRGAP2C, TFAP4, RAD23B, IRAK1BP1, CBX5, PSMD3, SF1, PLEKHM2, TSLIG3C, ERF, TMC2, TMEM266, ARHGEF2, PCBD2, SART1, ZNF66, BSG, CHRNA7, PAFAH1B2, ANKRD52, MCF2L2, DCLRE1C, CABP4, TMEM213,
ENAH, CFAP92, CORO1B, SND1, CRB1, ACTN4, ASPA, PLEKHD1, SUGT1, XKR4, SEPTIN9, ZSWIM1, SSBP2, FAM234B, PLXNB2, F2RL3, PAAF1, ELAVL4, OGFR, MSN, GTF2IRD2, RPS6KA4, ACADVL, ZNF665, TIGD1,
IZUMO2, RUFY2, HIRA, SNX27, CIC, ST6GAL2, P2RX5-TAX1BP3, ZNF320, TBL1XR1, PGM2L1, CCDC169, LRRC57, INTU, GNB1, ZNF829, ZNF124, ARFGAP1, KIF6, FBRS, USP5, TBC1D9B, ZNF850, CASP2, ZNF195, FZD3
